# HCC1319

Organism: Homo sapiens
Source: Harmonizome dataset Klijn et al., Nat. Biotechnol., 2015 Cell Line Gene Expression Profiles
Set type: cell line
Association: gene-cell line associations by differential expression of gene across cell lines
Measurement: gene expression by RNA-seq

cell line derived from kidney (Klijn et al., Nat. Biotechnol., 2015)

High expression (1328):
B4GALT7, C5orf15, KRABD3, IFITM10, ANGPTL4, PNCK, BLZF1, RNF215, RBM22, SIL1, FABP6, FKBP14, SPAG4, SYNPO, SIPA1L2, IKBIP, COXFA4L2, IPO13, TXNDC15, JCAD, BMP1, CERCAM, ABCA17P, PCDHB10, YIPF5,
TICAM2, PRRC1, TGFA, CDK20, SPOCK1, SLC6A8, MAP7D2, SMIM3, DEPP1, PCDHB9, TMCC1, LOC100507156, VEGFA, PPIC, EGLN3, SFXN3, ARRDC3, NPEPL1, ARSK, PWWP2A, VKORC1, CA12, MYBL1, DDX41, P4HA2,
TMED7-TICAM2, TMEM44, PGRMC1, CA9, ZNF395, FKBP9, ERAP2, CASTOR1, SRA1, PORCN, LOC100507487, ZNF561-AS1, KDELR3, SLC35E1, TMED9, NR3C1, CDK18, GOLM2, HSPA12A, NDST1, ARRDC4, MARCHF3, CDKL5, WDR55, EFNA5,
ATP6AP2, PDLIM2, TAOK2, APLN, B9D2, NOMO2, FER1L4, HSD3B7, GPX8, GGT1, PGF, PHKA2, PARP3, FASTK, ELFN2, CCDC107, SERINC4, PLIN2, CYP20A1, KCTD11, TSPAN17, PRKAG2, NUDT18, TMEM9, HPCAL1,
ABCA1, NME7, LOXL2, GPR107, TBL2, SHB, RASD2, FTSJ1, LRRC8E, IGFBP3, B3GNT4, TARS3, PRSS53, ARHGEF10, MRPS6, LOC100652758, PHKA2-AS1, TCN2, TCTN2, PLBD2, POFUT2, SEZ6L2, CARD10, FAM174A, HMOX2,
PFKP, PPFIA4, HARS2, LPIN3, ASPHD1, DNASE1L1, PMM2, RNASET2, GRAMD4, TRPC1, SLC30A1, CYP4V2, SEMA4B, MGRN1, JOSD2, UBA6, MN1, STX16-NPEPL1, RUSC2, CYB5R3, GADD45B, ARSA, PLOD1, ARFGAP1, CD276,
ABI3BP, FKBP7, NOL3, POLH, TBC1D9B, TSPAN9, PLOD2, B4GALT4, AP1S3, LINC01588, YKT6, ZNF175, FBXO17, IGFBP7, PCYOX1L, TPST2, PGAM2, LOC100129034, PLPPR2, PPP1R3F, DNM2, RTL8C, MARCHF2, C1QL1, ANKS3,
LNPK, CHPF2, CHST14, LMF2, ATOSB, TPM1, LEPROTL1, NEK6, TMED7, P3H4, PSMG3-AS1, TMEM167A, FAM13A-AS1, BICDL3P, FAM219A, SSPOP, FHL2, OST4, ZNF785, CFAP410, TBC1D20, RRAGB, FHIP2B, TM2D2, HIPK2,
DMTN, TMEM263, HYAL3, SNTA1, PLXNA3, NAV1, CXXC5, AK4, PPFIA3, P3H1, UBA6-DT, MFAP3, SELENOM, PPP2R5B, ATP1B1, PAM, PON2, RGL1, ADGRG2, PGRMC2, MAMDC4, F2R, SLC35A4, NDRG1, SERPINE1,
CP, C1QL4, MIOS, TBC1D8B, SEC24A, LMF1, SNX33, SH3BP5L, LRP1, SLC36A1, MAP3K21, PHAX, RBM43, MAN1B1, SLC25A51, STARD3NL, ATP6V0E1, LACTB, MAN2A1, FKBP10, CELSR1, MGAT1, PRELID2, SEMA6A, LPCAT1,
LOX, MAPRE2, ICOSLG, FAM114A2, MMP24, CCDC92, PCNX2, SEC61G, P4HA1, KCTD10, CELF5, TSLIG3C, TRIM52, PELO, RNF185, MNMIP1, NUCB1, SCG5, MIR671, NRP1, MTCP1, FAM229B, HPS3, SIRPA, TCTA,
PFKFB3, INSIG2, PRAF2, VCAN, DTWD2, PROCR, GGCX, BCLAF3, PITPNM2, DNLZ, SLC10A3, QSOX1, MTR, DDA1, TIGD6, TMEM45A, PTCHD3P1, SFT2D2, GALNT2, CMC4, RPS27L, TRNP1, GLIPR2, FAM13A, ADAMTS7,
SLC5A3, ARMCX3-AS1, ABL1, LINC01530, NDUFB2-AS1, PPP1R37, CHPF, SBSPON, SGK2, TNS1, SLC30A5, NMB, LNPEP, TLCD4, IQSEC2, KMO, DNAAF8, ARMCX3, DCUN1D3, STARD4-AS1, TCTN1, PCYOX1, ADAM10, MINDY2, ASTN2,
ADO, GALNT10, STK17A, LIF, RSU1, CHST3, ARL4C, SAP30L-AS1, OBSCN, LIPA, PIERCE2, SGCE, SUGCT, ERAP1, B4GALT1, ALG1, NREP, SAR1B, DNASE2, TBC1D22A, SLC66A3, COLGALT1, GLIPR1, PRICKLE2, PLEKHA2,
SLC34A3, GOLGA3, CST3, ZDHHC9, CHIC1, LRRC37A3, GYS1, CDKN1A, BCKDK, XXYLT1, ERV3-1, STC2, USP27X-DT, APC, ORAI3, RIN2, IDS, CHST15, PDZD7, DNAH10, RAB11FIP5, CYB561D2, PPP1R3B, CEACAM19, APMAP,
MAGED2, ERGIC1, NDUFB2, SLC2A13, STOML1, SPDL1, AGPAT4, DND1, ATP7A, SHISA4, TNFRSF12A, FEM1C, TBXAS1, CBLN3, SLC12A9, COL5A1, GALNT11, GPR155, WDR41, IL32, MATN2, LMNTD2, BNIP3L, MAGED1, NT5C1B,
RNF224, BET1, LOC652276, POU5F1, PJA2, PDIA3, IFNGR2, TBC1D25, ANKRD36BP1, MICOS13, FCHSD1, TNFRSF10B, RBPMS, ITGB1, ITPR1, RALB, SMAD7, GPR146, LOC692247, C2orf92, ARL1, PROS1, SLC1A1, DYNC2I1, ATG12,
PDIA3P1, SLC15A4, SIPA1L3, ATP8B3, TCEAL9, ITGA1, PRR7, TNNT1, TLCD4-RWDD3, DNAAF4-CCPG1, CREB3, HOXA3, GNB5, SKAP2, CCPG1, RAB18, RNF121, KDELR2, MTRNR2L2, LOC100507291, PEA15, ARLN, MPP1, ADAMTSL5, RBCK1,
RRAS, MIR210HG, SLC25A43, JAG1, KLHL20, TMEM214, BPNT2, SLC41A1, GXYLT2, UXS1, KCTD7, ULBP3, WWTR1, CDK5, TBC1D10A, ZNF117, SLC6A6, RTL8B, ELOB, ZNF432, HM13, CCNY, APOBEC3C, CDPF1, HYAL1,
RNF14, PRKAB2, YTHDC2, WBP1, KIRREL1, UMAD1, VLDLR, BLVRA, APBB3, RABAC1, PHPT1, ASL, PLAA, DNAJC25, STAM2, BTN3A1, CARD19, CRIM1, TGOLN2, MGLL, ITGAV, CDR2, ABCA2, HGSNAT, NRBP2,
MAN2B2, TSC22D2, GLS, RECK, NMRK1, TLE6, MIR4321, EOLA1-DT, TMTC3, LOC100128979, RIT1, PGGT1B, WIZ, GAS2L3, TCEAL8, RPL23AP82, CCDC74A, TP53TG1, SPTBN5, C19orf38, COQ10B, TCEA3, TGFBI, NECTIN3, PJVK,
TM9SF4, SH3BP2, MIR3936HG, METTL26, KLHDC10, DEGS1, SCARB1, BBS9, TOR1B, EGLN1, UBFD1, CFLAR, YPEL5, SORBS1, PLXNB3, APOL2, BCYRN1, WASHC3, HSF2BP, EGR2, MTCL1, ALG2, FAF2, ARL15, SMAD5,
OPN3, FLYWCH1, FAM174C, LTBP1, AMH, TUBA4A, GTF2IRD1P1, HSF4, P2RY11, PTGS1, CLN8, ZC3HAV1L, ADPGK-AS1, MAGT1, BPGM, TNFRSF10D, CLTRN, MON2, ADAMTS13, MXRA7, ATG16L1, MYLK-AS1, RAPGEF3, NF2, NPR3,
CRELD1, GZF1, ZNF425, LAMB1, NUDCD3, TMEM169, VMAC, MORC4, RCN1, FAM13B, TGFB1, SGTB, RNASE4, ADPGK, ACBD3, HLCS, SLC35F6, MAP3K7CL, CFAP96, SEC14L2, TMEM91, POFUT4, BTBD2, FAM43A, ARSB,
DYNLT3, MAPK11, YIPF2, FAM114A1, CGNL1, ST3GAL5, TRIM22, IDUA, ECE2, STEAP3, MPC2, GALNS, PTGFRN, CSGALNACT2, RTN4RL2, PLPP1, WFDC3, BTN3A3, RPS6KC1, SLC35A2, RDH13, ADAM9, CKAP4, SELENOW, CYP1B1,
BAX, PDIA5, RIPK4, CD24, MRC2, ST20-AS1, CUX1, ATG101, MOB3A, MAPRE3, SMO, SMPD1, BHLHE40, TSPAN33, FITM2, MSH4, EVI5L, SMAD5-AS1, TMEM158, DGCR6, PHLDA3, PDLIM7, PRKCA, MUC12, ST20,
HFE, CETN2, CIB1, MOSPD1, CES2, DMXL1, PML, UBE2B, FAM193B, NCSTN, ST7-OT4, PDE6G, PIK3IP1, ERVK13-1, CRTAP, STX4, MAP7D3, PCDHGA7, SLC38A5, LMAN2, CNOT11, PBXIP1, ANKMY2, CCDC78, KDM4B,
TRIOBP, TLL2, PHYH, ZNF25, ARHGEF39, MYDGF, PTPDC1, PCED1A, PIGB, SLC39A13, ITGA5, EMILIN3, RAB1A, TMEM8B, CRELD2, SEPTIN8, NXPH4, FKTN, ZNF699, LOC654841, DRAM1, DYSF, ATOX1, IZUMO4, ZNF275,
VPS37A, KCTD17, TPST1, JMJD8, ZNF83, TMEM219, ALG12, CAMSAP2, SLC22A5, TMEM185B, HLA-F-AS1, EEF1AKMT3, SGCB, CD99L2, MBTPS2, AFF4, NPTXR, CYP3A5, SMPDL3A, LIN7B, CDON, SLC67A1-AS, SARAF, DNAJC30, PFDN1,
ZNF37A, MXD4, CALU, KALRN, TSPAN13, PVR, UGGT1, ABLIM3, PRKCSH, LINC00997, STBD1, PPP6R2, CASK, RHOB, MPZL1, CENPBD2P, INO80E, YIPF6, KNDC1, ZNF747, TMEM106B, ZNF862, AGFG1, FAM3A, PRCP,
YAE1, GP6, CHLSN, CEP126, CDIPT, SULT1A1, DCAF6, ATRN, CEP120, TMEM50A, ACBD5, LFNG, GORASP2, C11orf24, IFT27, TMEM50B, FNIP1, PECR, ANG, MED10, SYTL3, GM2A, GCC1, SDHAP3, MICAL3,
FAM47E-STBD1, PNMA2, RRM2B, SPMIP4, ECM1, OS9, CSGALNACT1, WWC3, SLC16A4, YY2, LPGAT1, DCTN4, PLOD3, CNFN, CPQ, GALNT18, PARD6G-AS1, COMMD7, MBD5, MIR1282, GUK1, EBP, SLC2A4RG, COG7, RDH5,
MED7, KRR1, PCDHGC5, MGST3, FAHD1, ZNF668, RTL8A, IRS2, AJM1, MYLK, UQCRQ, PSD3, PDZK1, F8, MALSU1, ITGB8, AMIGO2, ZNF81, ZNF70, ZP3, LMCD1, MAP3K14, IGSF8, ANXA6, CFAP221,
GDF15, HAPSTR1, ZFP36, GOLGB1, KLF7, SYTL2, SORBS3, DNAJC22, POLD4, PCSK4, AQP1, FBXO16, SLC2A1-DT, FRMD3, LRRC75B, KIAA0930, NDUFA2, GLRX, MOSPD3, PCDHGA9, SLC12A2-DT, KIAA1191, TMED3, SIK1, FAM220A,
SLC35B3, PIP4K2A, TIGD7, DOK3, VKORC1L1, MEGF8, NDFIP1, HOMER2, BEND7, EOLA2, ERLEC1, LMAN1, FLYWCH2, DEXI, LOC100506990, ITGAX, GRIN2C, SERF2, CTSO, OPN1SW, PRR7-AS1, ATP13A3, RABEP2, FNDC3B, LOC100505991,
SLC35F5, PIAS3, DAPK3, TNFRSF10C, TUBA1A, TMED4, EDEM2, NTAN1, LOC100507419, FAH, ZNF12, STING1, CHML, TUBGCP6, ATP6AP1, SLC5A4, SOX12, FKBP15, HS1BP3, CMIP, COL18A1, APOL1, ALKBH5, KCNC4, NENF,
CD68, NPHP3, IL20RB, MOGS, EMC7, BTBD19, CYTOR, SDSL, SLC29A4, SNORA70, C8orf58, VOPP1, CCM2, ZNF32, P2RX4, APC2, EIF2AK3, MTRNR2L1, PFKFB4, GPR108, ZNHIT1, TXNIP, AIDA, INAFM1, OPTN,
RNF170, SLC2A1, CDIP1, NAGK, GOLIM4, ITGB5, TSLIG3A, MAPK7, SH3GL1, PARD3, CLINT1, C20orf144, NTPCR, SCAMP1, GOLGA2, RAB24, PAQR6, IL10RB, POGLUT1, NMRAL1, GLB1L, PKD2, GDI1, VDAC1, MAPK8IP3,
QPRT, RRBP1, RHOBTB1, LOC100506354, RRAGA, CYB5A, PLEKHG2, GOSR2, DIP2C, NOMO1, SERPINE2, HAGH, CDC23, TIGAR, LEPROT, HMOX1, MSTO1, BLVRB, LCAT, C1GALT1, ANKRD16, LOC100507071, ZNF69, RABGEF1, GGN,
NACC2, TUBB1, MTMR9, CXorf38, SLC60A1, TLN2, SLC31A1, TESK1, TMEM182, PDXDC1, MAP3K10, IAH1, MORF4L2-AS1, IL15, MPPE1, TRIM5, MRTFA, FAS, SSR4, KIFAP3, SERPINH1, NHS, HIGD2A, HSPB1, COX20,
METRN, ARRDC2, AP3S1, MICALL2, MAP3K2, TNFSF9, GNPTAB, MSRB2, ULBP2, SH3BP4, MRPL33, NUDT16L1, TMEM127, TMEM132A, PI4KAP2, RASSF4, ST6GALNAC6, ADM, TRIM9, MTX3, CDHR2, CLMP, BNIP3, EID1, SMYD2,
LOC100652925, CDC50A, ABCB8, SUCO, SLC61A1, CTSD, CNIH3, MEIOB, PCDHGA4, FBXL2, PCDHGA8, TIMP1, LMAN2L, BST2, TBL1X, COG5, RILPL1, ANXA4, AP5Z1, TMEM248, BRICD5, RBBP9, SPIRE1, GPSM1, DELE1,
PCDHGA5, PRDX4, ARHGAP31, FTO-IT1, ARMH4, HPX, KIAA0825, BTN3A2, SLC48A1, COMMD2, PGK1, BBC3, FAM219B, SLC38A10, ANKRD33B, IL17RC, HILPDA, PCDHGB6, ALDH18A1, PCDHGA6, TSPO, PCDHGB3, IFT20, PCDHGC4, EOGT,
SRPRB, CALD1, DOK1, IDI2, PTPN14, PCDHGA1, ATG10, CERS5, TMEM267, RASSF2, PCDHGA2, SLC2A5, FBXL17, SULF2, ATG9A, PCDHGA3, PCDHGB4, TNFRSF10A, IL17RA, GLTP, RAB22A, SNX21, MPG, TMEM150A, PARP10,
SLC30A4, RAB42, PRR34, C1QTNF6, ZNF337, HK2, ENO2, PRR34-AS1, MSTO2P, CNDP2, WAC-AS1, DENND6B, IFT22, APBA1, CIART, MROH8, CTBS, PKD1, TNS2, C19orf12, MIR3652, APOBEC3D, PCDHGA10, GASK1B, PLCB4,
FANK1, C5orf24, CTSA, RAPH1, SNX7, ADCK2, SLC25A16, CFAP36, TNFAIP8, PCDHGB1, PCAT6, ADCY7, BMPR2, FRMD4A, CCDC80, NDUFS4, PCDHGB2, FBXL16, REEP5, PCDHGA12, UBA7, CD109, IL13RA1, TEX2, MMP19,
MRPL55, STX2, EGFR, CHST12, GMPPA, CYFIP2, ARF4, RNF24, PRAG1, RAB36, LRRN4CL, EHD2, RABL2B, PCDHGA11, MRAS, ANKS1B, LOC100506257, FAM171A1, MAFK, DLGAP4, LGALS1, MYO1E, NMT2, SLC26A2, CAPG,
CCDC134, ZNF205, DNAJB9, PLIN3, DNAJB2, PCDHGB7, NR2F2, NEDD4, INO80B-WBP1, S100A13, RORA, VAMP4, BCL2L1, LOC654342, DYNLT1, APOL3, LMOD1, WDR13, NIM1K, QTRT1, SH3BGRL, ZNF605, GNA12, PIGQ, BRF2,
MGAT5, LOC100505564, TNS3, TOM1, TMEM140, WDFY1, UNC5CL, FAXDC2, PAX8, GNS, MIR4469, ZC3H7A, MFSD1, CMTM1, LOC100130093, XTBD1, TMEM120A, MVP, RHOQ, CHSY1, PAG1, RPL10, STMN3, TMEM131, CDCP1,
TEX9, THSD1, BFAR, DECR2, CACNB4, PIGT, TCAF1, APLP1, TRADD, SERF2-C15ORF63, JMJD4, BAIAP3, ADCY9, PCDHGB5, MIR1825, SEC24D, SLC26A10P, NAA80, AKAP8, LAMB2, PCYT1A, MYL9, SLC41A2, HEMK1, WHAMMP3,
SNX12, LOC653739, UPRT, SLC39A14, FTCD, DIXDC1, RASA1, RNF122, OGFOD2, VPS41, SLC25A20, FAM107B, MIR22, TRIM78P, CITED2, ELMOD3, CROT, MIER2, SCG2, SYT15, SERTAD3, HCFC1R1, TRAK2, DHDDS, ZHX3,
ADAMTS6, DERL1, B4GALT5, TOMM7, LOC401320, CFAP20DC, ZNF358, TMC3, QSOX2, MLXIP, CRYBG3, BET1L, DHX29, PLXNB2, CNPY4, DNAJC25-GNG10, RAB9A, NDUFA1, UBAP1, DPYSL2, FZD1, WWC2, LYRM1, WFIKKN1, CBX7,
GLT8D1, ARL8A, SLC27A1, RHBDF2, TPBG, FAM50A, CYTH2, UQCR11, FAM162A, ZNF608, ARB2A, HOXA5, MIR637, SERTAD1, SELENOS, LDHC, FAM156A, MIR22HG, GAD1, KRCC1, NPTN, LINC00957, GNAT2, RUNX1, GNAQ,
SMARCA2, HDAC11, TEAD2

Low expression (288):
SNW1, RNF220, ALKBH1, AREL1, MRPS31, H1-10-AS1, H1-10, CPSF2, RBM26, MTHFD1, WEE1, SF3B3, TTLL5, EIF4A3, FLOT2, CIPC, MED6, SLIRP-OT1, EXOSC8, PAPOLA, SLC25A19, RPL7A, ATXN3, KAT7, LIN52,
DLST, RAD21, RBM25, VRK1, LOC100287042, RPL11, VIPAS39, NRDE2, SNORD21, PATZ1, ARG2, EXOC6, RPS3, TPP2, ATP6V1G2-DDX39B, DDX39B, CENPQ, ZNF207, SMC3, UBE2T, ERH, RPS3A, RPL6, YY1, CSK,
WARS1, LY6G5C, MUTYH, WDR89, TUBGCP3, NICOL1, HSP90AA1, WBP4, ZFYVE26, PAN3, RPL38, UBALD2, SASS6, RPL7L1, PRIM2, HMGA1, PTAFR, MZT1, EIF2S1, RPS8, TAF6L, CCT4, NOL11, NAT10, PPP4R3A,
MRPL57, RBMXL1, FANCE, CDK8, POLR1D, AKAP1, NDC1, MTMR1, LRR1, NARS2, GPBP1L1, RPL5, XRCC3, RCOR1, LCORL, CHAC2, TFDP1, PRPSAP1, BRCA2, VHL, PRPF19, SNORD103A, SRSF4, ZNF410, BRCC3,
RPL36, NUDT15, PEX6, NCAPG, SMARCD2, SF3B2, CPSF4L, RAD21-AS1, SMNDC1, SERBP1, CCNK, HELLS, TUBD1, RPL17, CDC5L, KIF2C, NUP58, MED28, PPP2R5C, ZC3H14, UTP18, TDP1, SLC5A10, TAF8, MARK3,
PCID2, ERAL1, CEP128, RPS10, MRPS18B, RPS18, MRPL45, RSRC2, SNRPA, PARS2, PROSER1, RFC3, MANEAL, ING1, HASPIN, SUCLA2, DHX15, FANCM, CDCA4, SUGT1, AHSA1, NUDT21, RPAIN, KYAT3, SSRP1,
ABCD4, WDR33, KPNA2, SGO1, FAM149B1, GLRX5, NCAPD2, AURKB, TPT1, CDC20, SRPK1, NCAPH, NUP85, CDCA8, TLK2, BRCA1, SKA3, RPL23, VTI1B, MTHFSD, NSMCE4A, MND1, CHAMP1, TOP2A, DBF4B,
PUM1, NAA16, MTNAP1, CKAP2, TTK, CDC6, PPP2R5E, RHNO1, RPS6, SUZ12, PHF3, DDX24, NDC80, UBA2, NGDN, ZGRF1, BUD13, NUFIP1, PARP2, MTRF1, AUNIP, PRO0611, RPL26, RAD51AP1, WDR25,
RPS7, RPL21, DDX28, IRF2BPL, INTS6, FRAT1, CAPRIN1, RPL27, CPEB3, RRM1, RCOR2, LIG4, LOC401127, SNHG10, RPL13, CCDC85C, IPO5, HROB, CCT7, LOC100507424, EIF1B, FAM167B, MARCKSL1, RPL32, SNORD73A,
DCAF7, EIF5, SRSF1, BAG5, ATAD2, PRIM1, C2, RUMY4, RPL37A, MTA1, CCNA2, ZNF644, XPO1, RNASEH2B, MCM3, SUPT20H, USP1, COQ6, RPL10A, EML5, BUB1, CENPA, ATAD5, KNSTRN, HNRNPC,
OBI1, SNORD58B, EEF1E1-BLOC1S5, CCDC77, LOC100506321, RPL35A, CDK1, ZZZ3, ZNF146, DLGAP5, SNRPD1, HNRNPH3, RPS10-NUDT3, EXOSC9, SLIRP, RPL8, FCF1, HMGB2, RPIA, MAD2L1, FAAH, E2F8, STK24, BORA, SMARCA5,
BLOC1S5, MIR943, YLPM1, PAK6, ANKRD53, MED4, PTPN2, LNX2, NUF2, KAT5, MCMBP, GPALPP1, RAD51B
